congenital myasthenic syndrome 5
Mus musculus, Alliance of Genome Resources disease annotations

A congenital myasthenic syndrome characterized by autosomal recessive inheritance of a defect within the synapse at the neuromuscular junction resulting in prolonged synaptic currents and action potentials that has material basis in homozygous or compound heterozygous mutation in the COLQ gene on chromosome 3p25.

Identifier: DOID:0110667
Synonyms: CMS1C; CMS5; CMS Ic; COLQ-RELATED DISORDER; congenital myasthenic syndrome, Engel type; congenital myasthenic syndrome type Ic
Parent terms: is a autosomal recessive disease; is a congenital myasthenic syndrome
Evidence codes: IEA electronic annotation; TAS traceable author statement

Associated genes (1):
- Colq (collagen like tail subunit of asymmetric acetylcholinesterase): implicated, TAS (Colq<tm1Jrs>) PMID:10087275 | implicated via orthology, IEA based on COLQ (Hsa)
